Organism: Homo sapiens
Source: miEAA, GO Annotations indirect mature

microRNAs (148):
- hsa-let-7b-5p
- hsa-miR-106a-5p
- hsa-miR-1183
- hsa-miR-1208
- hsa-miR-1234-3p
- hsa-miR-124-3p
- hsa-miR-1250-3p
- hsa-miR-125a-3p
- hsa-miR-125a-5p
- hsa-miR-125b-5p
- hsa-miR-1267
- hsa-miR-128-3p
- hsa-miR-129-5p
- hsa-miR-130b-5p
- hsa-miR-141-3p
- hsa-miR-143-3p
- hsa-miR-145-5p
- hsa-miR-153-5p
- hsa-miR-155-5p
- hsa-miR-17-5p
- hsa-miR-181a-2-3p
- hsa-miR-186-3p
- hsa-miR-190a-5p
- hsa-miR-190b-5p
- hsa-miR-192-5p
- hsa-miR-199a-3p
- hsa-miR-19a-3p
- hsa-miR-19b-3p
- hsa-miR-200a-3p
- hsa-miR-204-5p
- hsa-miR-205-5p
- hsa-miR-21-5p
- hsa-miR-211-5p
- hsa-miR-214-3p
- hsa-miR-215-3p
- hsa-miR-2276-5p
- hsa-miR-24-3p
- hsa-miR-2682-3p
- hsa-miR-27a-3p
- hsa-miR-3064-3p
- hsa-miR-30a-5p
- hsa-miR-3124-3p
- hsa-miR-3135a
- hsa-miR-3137
- hsa-miR-3152-5p
- hsa-miR-3163
- hsa-miR-3164
- hsa-miR-32-5p
- hsa-miR-3201
- hsa-miR-324-5p
- hsa-miR-335-3p
- hsa-miR-335-5p
- hsa-miR-34b-3p
- hsa-miR-3667-3p
- hsa-miR-367-5p
- hsa-miR-3672
- hsa-miR-378a-5p
- hsa-miR-3914
- hsa-miR-410-3p
- hsa-miR-4252
- hsa-miR-4279
- hsa-miR-4287
- hsa-miR-4289
- hsa-miR-4294
- hsa-miR-4318
- hsa-miR-4423-5p
- hsa-miR-4446-5p
- hsa-miR-4454
- hsa-miR-4469
- hsa-miR-4482-3p
- hsa-miR-450a-5p
- hsa-miR-4524a-3p
- hsa-miR-4524b-3p
- hsa-miR-454-5p
- hsa-miR-4671-5p
- hsa-miR-4680-5p
- hsa-miR-4685-3p
- hsa-miR-4693-5p
- hsa-miR-4712-3p
- hsa-miR-4715-3p
- hsa-miR-4719
- hsa-miR-4735-5p
- hsa-miR-4738-3p
- hsa-miR-4753-3p
- hsa-miR-4755-5p
- hsa-miR-4762-5p
- hsa-miR-4774-3p
- hsa-miR-4775
- hsa-miR-4791
- hsa-miR-5006-3p
- hsa-miR-5088-3p
- hsa-miR-513b-5p
- hsa-miR-518a-5p
- hsa-miR-5193
- hsa-miR-5196-3p
- hsa-miR-527
- hsa-miR-548aw
- hsa-miR-548e-5p
- hsa-miR-5696
- hsa-miR-574-3p
- hsa-miR-579-3p
- hsa-miR-580-3p
- hsa-miR-585-5p
- hsa-miR-590-3p
- hsa-miR-606
- hsa-miR-6072
- hsa-miR-623
- hsa-miR-629-3p
- hsa-miR-642a-5p
- hsa-miR-642b-5p
- hsa-miR-643
- hsa-miR-6501-5p
- hsa-miR-660-3p
- hsa-miR-664b-3p
- hsa-miR-668-3p
- hsa-miR-670-3p
- hsa-miR-6734-3p
- hsa-miR-6757-3p
- hsa-miR-6759-3p
- hsa-miR-6760-3p
- hsa-miR-6773-3p
- hsa-miR-6781-3p
- hsa-miR-6817-3p
- hsa-miR-6818-3p
- hsa-miR-6818-5p
- hsa-miR-6820-3p
- hsa-miR-6831-3p
- hsa-miR-6832-3p
- hsa-miR-6836-3p
- hsa-miR-6864-3p
- hsa-miR-6867-3p
- hsa-miR-6873-3p
- hsa-miR-6883-3p
- hsa-miR-6891-3p
- hsa-miR-6892-3p
- hsa-miR-7107-5p
- hsa-miR-7110-3p
- hsa-miR-7113-3p
- hsa-miR-7151-5p
- hsa-miR-7159-3p
- hsa-miR-744-3p
- hsa-miR-764
- hsa-miR-8055
- hsa-miR-877-3p
- hsa-miR-892a
- hsa-miR-92a-3p
- hsa-miR-92b-3p
- hsa-miR-98-5p

microRNA set: mitogen-activated protein kinase p38 binding (GO:0048273)
